amd
Homo sapiens, Harmonizome dataset GeneRIF Biological Term Annotations

Set type: biological term
Association: gene-biological term associations from literature-supported statements describing functions of genes
Measurement: association by literature curation

Genes (104):
ABCA4, ACE, ADAR, AHR, AOC3, APOE, ARMS2, BNIP3, BRCA1, C2, C3, CASP3, CASP9, CCL2, CCL24, CCR2, CD36, CFB, CFH, CFHR1, CFHR3, CFHR5, CFP, CHEK1, CLU,
COL8A1, CRP, CX3CR1, CXCL12, CXCL8, CXCR4, DIAPH2, ELN, ELOVL4, ERCC6, ESR1, F3, FBLN5, FLT1, GAS6, GATA1, GDF6, GJB2, GSTM1, GSTM5, GSTP1, GSTT1, GSTZ1, HFE, HLA-C,
HMCN1, HNRNPD, HP, HTRA1, IGF1, IGFBP3, IL4, INS, IRS1, KDR, KIR3DL1, LIPC, LMNA, LOXL1, LPL, MUTYH, NFE2L2, NLRP3, NOS2, NPY, OGG1, OPRM1, PARK7, PDGFB, PLEKHA1,
PML, PON1, PPARGC1A, PROK1, RAC2, RACK1, RAD51B, REST, ROBO1, RORA, S100B, SELE, SELL, SELP, SERPINF1, SKIC2, SLC11A2, SMUG1, SNAI1, SNCG, SOD1, TF, TLR3, TLR4, TLR7,
TNFRSF10A, TOMM40, UNG, VEGFA
